Structure: VB7
Species: Caenorhabditis elegans
Database: Alliance of Genome Resources curated wild-type expression
Description: Ventral cord motor neuron, innervates ventral body muscles
Identifier: WBbt:0004631
Parent terms: is a ventral cord neuron; is a VB neuron

Genes expressed here (38):
- ace-2 (Carboxylic ester hydrolase): (Nematoda Life Stage, in situ reporter) PMID:26705699
- acr-2 (Acetylcholine receptor subunit beta-type acr-2): (Nematoda Life Stage, in situ reporter) PMID:33378642
- acr-5 (Acetylcholine receptor subunit alpha-type acr-5): (Nematoda Life Stage, in situ reporter) PMID:33378642
- bnc-1 (Basonuclin zinc finger protein homolog): (adult Ce, expression assay) PMID:28677525; (larva Ce, expression assay) PMID:28677525
- ceh-100 (Homeobox domain-containing protein): (L4 larva Ce, expression assay) PMID:32814896
- ceh-12 (Homeobox domain-containing protein;Homeobox protein ceh-12): (Nematoda Life Stage, in situ reporter) PMID:17289921; (L4 larva Ce, in situ reporter) PMID:32814896
- ceh-18 (Homeobox protein ceh-18;POU domain protein): (L4 larva Ce, in situ reporter) PMID:32814896
- ceh-20 (Homeobox protein ceh-20): (L4 larva Ce, expression assay) PMID:32814896
- ceh-21 (Homeobox protein ceh-21): (L4 larva Ce, in situ reporter) PMID:32814896
- ceh-30 (Homeobox protein ceh-30): (L4 larva Ce, in situ reporter) PMID:32814896
- ceh-38 (Homeobox protein ceh-38;One cut domain family member): (L4 larva Ce, in situ reporter) PMID:32814896
- ceh-39 (Homeobox protein ceh-39): (L4 larva Ce, in situ reporter) PMID:32814896
- ceh-41 (Homeobox domain-containing protein): (L4 larva Ce, in situ reporter) PMID:32814896
- ceh-44 (Homeobox protein cut-like ceh-44): (L4 larva Ce, expression assay) PMID:32814896
- ceh-48 (One cut domain family member): (L4 larva Ce, in situ reporter) PMID:32814896
- ceh-58 (Homeobox domain-containing protein): (L4 larva Ce, expression assay) PMID:32814896
- ceh-74 (Homeobox domain-containing protein): (L4 larva Ce, in situ reporter) PMID:32814896
- ceh-82 (Homeobox domain-containing protein): (L4 larva Ce, in situ reporter) PMID:32814896
- ceh-88 (Homeobox domain-containing protein): (L4 larva Ce, in situ reporter) PMID:32814896
- ceh-89 (Homeodomain-only protein): (L4 larva Ce, expression assay) PMID:32814896
- cfi-1 (AT-rich interactive domain-containing protein cfi-1): (adult Ce, in situ reporter) PMID:28677525; (larva Ce, in situ reporter) PMID:28677525
- cho-1 (High-affinity choline transporter 1): (Nematoda Life Stage, in situ reporter) PMID:26705699
- dbl-1 (Protein dbl-1): (Nematoda Life Stage, in situ reporter) PMID:9847238
- del-1 (Amiloride-sensitive sodium channel subunit alpha;Degenerin del-1): (L4 larva Ce, in situ reporter) PMID:28677525; (adult Ce, in situ reporter) PMID:28677525; 2 more
- exc-7 (RRM domain-containing protein): (newly molted young adult hermaphrodite Ce, expression assay) PMID:32550450
- flp-3 (TPLGTMRF-amide): (dauer larva Ce, in situ reporter) PMID:33378642
- lin-39 (Homeobox protein lin-39): (L4 larva Ce, in situ reporter) PMID:32814896; (Nematoda Life Stage, expression assay) PMID:31902393; 1 more
- lin-41 (Protein lin-41): (Nematoda Life Stage, expression assay) PMID:35622497
- mab-5 (Homeobox protein mab-5): (L4 larva Ce, in situ reporter) PMID:32814896
- nmgp-1 (Neuronal Membrane GlycoProtein): (adult hermaphrodite Ce, in situ reporter) PMID:34816431
- nsy-7 (Transcription factor nsy-7): (L4 larva Ce, in situ reporter) PMID:32814896
- pag-3 (Zinc finger protein GFI1 homolog pag-3): (Nematoda Life Stage, immunohistochemistry) PMID:11923211; (Nematoda Life Stage, in situ reporter) PMID:9169852
- unc-17 (Vesicular acetylcholine transporter unc-17): (Nematoda Life Stage, in situ reporter) PMID:26705699
- unc-3 (Transcription factor unc-3): (Nematoda Life Stage, expression assay) PMID:31902393
- unc-6 (Netrin unc-6): (Nematoda Life Stage, in situ reporter) PMID:8562088
- unc-62 (Homeobox protein unc-62): (L4 larva Ce, in situ reporter) PMID:32814896
- vab-3 (Paired box protein 6 homolog): (L4 larva Ce, in situ reporter) PMID:32814896
- zfh-2 (Zinc Finger and Homeobox;Zinc finger homeobox protein 4;Zinc finger protein): (L4 larva Ce, expression assay) PMID:32814896
